Organism: Rattus norvegicus
Source: miEAA, miRTarBase mature

microRNAs (3):
rno-miR-214-3p, rno-miR-223-3p, rno-miR-494-3p

microRNA set: Scn3a
